SOX14 human tf ARCHS4 coexpression
Homo sapiens, Enrichr library ARCHS4 TFs Coexp

Set type: genes whose expression correlates most with the named gene across public RNA-seq samples
Resource: http://amp.pharm.mssm.edu/archs4

Genes (299):
ABCA17P, ABI2, AC005281.1, AC009948.7, AC010886.2, AC022182.2, AC109486.1, AC136612.1, ACOT12, ACYP1, ADAMTS4, ADGRG2, ADGRL3, ADRA2A, ANKRD54, AOC4P, AP003068.18, AP1M1, AP1S3, AP4M1, ARHGAP42P5, ARL6, ARL9, ASPHD1, ATP1A4,
ATP5PBP1, BAGE2, BEX5, BMS1P3, BRINP3, C11orf52, C12orf71, C1orf74, CA10, CACNA1E, CADM1, CAMK2N2, CAMSAP3, CBLN4, CCT6B, CDH10, CDHR4, CELF4, CELF6, CGGBP1, CHKB-CPT1B, CHL1, CHRM3, CHRNA4, CHST12,
CLN5, CLNK, COX20P2, CTC-479C5.6, CTD-2651B20.5, CYP4F62P, DASS-23B5.1, DDX18P1, DDX25, DGCR5, DHODH, DISP2, DNAAF10, DPF1, DSCR8, E2F3P2, EBF3, EBPL, EIF4EP5, FAM106A, FAM197Y3, FAM197Y7, FAM197Y9, FANCG, FBLL1,
FHP1, FLRT2, FMO9P, FNDC9, FOLH1B, FOXF2, FSCN3, GABRB1, GAP43, GFOD2, GINS4, GLDCP1, GNAL, GNAQP1, GPRASP3P1, GRM2, GTF2IRD1P1, GUCY1A2, GUSBP5, HCAR1, HCN4, HEATR3, HERC2P5, HERC2P8, HIGD1B,
HM190170.1, HNRNPA1P15, HOGA1, HSP90AA6P, HSP90AB7P, IHO1, ING5, INSC, ITGAD, ITPKC, KBTBD11, KCTD4, KIF3A, KISS1R, KLHL13, KMT5B, KRABD1, KRABD4, LASP1NB, LRATD1, LRRN4CL, LSM11, MACO1, MAGEA8, MAPK3,
MARVELD3, MBD3, MCF2, MED22, METTL2A, MGAT4C, MICAL3, MICOS13, MPV17L, MRLN, MRPL27, MRPL49P1, MRPL52, MRTFB, MSANTD3-TMEFF1, MTERF2, MYRIP, NAALADL2, NANOGNBP3, NDN, NEK5, NKAP, NMUR2, NOP56P3, NPM1P30,
NPRL2, NTM, NYAP2, OARD1, OCIAD1, OPRM1, OR1AB1P, OR7E94P, P2RX6, PBX4, PCDH15, PCDH17, PCDHA4, PCDHB14, PDE1B, PDE4C, PEX1, PFAS, POTEE, PPP3R2, PRODH, PRPF38A, PRR19, PRRT4, PSMA8,
PSMD9, PTPRD, PTPRO, QRSL1P1, RAB3C, RADIL, RAI2, RANBP3L, RASGRP3, RBBP8NL, RBFOX1, RBPJ, RBPJP6, RFX7, RGS17, RHOT1P3, RNASE11, RNF212, RNF32, RP11-122L4.2, RP11-128B16.5, RP11-134F2.8, RP11-213G2.1, RP11-235E17.2, RP11-266I3.1,
RP11-270M14.1, RP11-290L7.3, RP11-302B13.5, RP11-304F15.5, RP11-307A17.2, RP11-331G2.6, RP11-34E5.4, RP11-365F18.3, RP11-36C20.1, RP11-383G6.4, RP11-420J11.1, RP11-435F17.3, RP11-466F5.4, RP11-475I24.9, RP11-480I12.9, RP11-526D8.11, RP11-548H18.2, RP11-613H2.2, RP11-680G24.4, RP11-707M1.1, RP11-74D7.1, RP11-820K3.2, RP13-685P2.8, RP3-403A15.5, RP4-570O12.2,
RP5-828K20.1, RPL21P122, RPS14P8, RPS3AP24, RPS6KA5, RPS6P20, RSU1P2, RUNX1T1, SBK3, SCN2A, SCN3B, SEMA4C, SEPTIN3, SERPINH1P1, SERTAD4BP, SH2D5, SH3BP5, SHC1P2, SLC15A5, SLC25A24P2, SLC25A3P1, SLC26A4, SLC35E2B, SLC9A4, SMIM13,
SMIM17, SMIM18, SOWAHB, SPC25, SPDYE1, SPOCK1, SSTR2, STAC, STMN2, STMN4, STOX2, TARM1, TBC1D30, TCEAL6, TCEANC2, TIMM21, TLR5, TMC7, TMEM130, TMEM170B, TMEM191B, TMPRSS11GP, TRPC6, TSHZ3, TTC7B,
U2AF1L4, UGT1A1, ULBP3, VMAC, VSTM2L, VSX2, VWA5B2, XKR9, XRN1, XXBAC-BCX105G6.12, ZBTB25, ZBTB46, ZIK1P1, ZKSCAN3, ZNF248, ZNF251, ZNF26, ZNF283, ZNF425, ZNF548, ZNF736P9Y, ZNF891, ZNF90P3, ZNF99
